Osteoclast differentiation
Homo sapiens, miEAA, miRPathDB KEGG mature

microRNAs (43):
hsa-miR-146b-5p, hsa-miR-145-5p, hsa-miR-6816-3p, hsa-miR-449a, hsa-miR-892b, hsa-miR-204-5p, hsa-miR-184, hsa-miR-139-5p, hsa-miR-146a-5p, hsa-miR-196b-5p, hsa-miR-15b-5p, hsa-miR-19a-3p, hsa-miR-887-3p, hsa-miR-142-5p, hsa-miR-4643, hsa-miR-6777-3p, hsa-miR-381-5p, hsa-miR-101-3p, hsa-miR-30c-5p, hsa-miR-199a-5p, hsa-miR-143-3p, hsa-miR-574-3p, hsa-miR-29b-1-5p, hsa-miR-503-5p, hsa-miR-29a-3p,
hsa-miR-34a-5p, hsa-miR-125a-5p, hsa-miR-3134, hsa-miR-30a-5p, hsa-miR-9-3p, hsa-miR-1183, hsa-miR-155-5p, hsa-miR-6853-5p, hsa-miR-663a, hsa-miR-668-3p, hsa-miR-203a-3p, hsa-miR-29b-3p, hsa-miR-138-5p, hsa-miR-422a, hsa-miR-4789-5p, hsa-miR-7-5p, hsa-miR-126-3p, hsa-miR-451a
